Gene set: abnormal aorta smooth muscle morphology
Species: Mus musculus (genes given as human orthologs)
Database: Harmonizome dataset MPO Gene-Phenotype Associations
Description: any structural anomaly of the nonstriated, involuntary muscle tissue located in the wall of the aorta (Mammalian Phenotype Ontology, MP_0009865)
Link: http://www.informatics.jax.org/searches/Phat.cgi?id=MP:0009865
Set type: phenotype
Association: gene-phenotype associations from phenotyping studies of knockout mice
Measurement: association by various assays depending on phenotype

Genes (9):
- IDUA (alpha-L-iduronidase)
- COL3A1 (collagen type III alpha 1 chain)
- MGP (matrix Gla protein)
- RAMP2 (receptor activity modifying protein 2)
- S1PR1 (sphingosine-1-phosphate receptor 1)
- PDGFB (platelet derived growth factor subunit B)
- PLOD1 (procollagen-lysine,2-oxoglutarate 5-dioxygenase 1)
- LOX (lysyl oxidase)
- EFEMP2 (EGF-like fibulin extracellular matrix protein 2)
